# MLS0315771

Organism: Homo sapiens
Source: Probes & Drugs

Targets (4):
- REP: biochemical pActivity 7.85
- PHOSPHO1 (phosphoethanolamine/phosphocholine phosphatase 1): biochemical pActivity 5.48
- MPI (mannose phosphate isomerase): biochemical pActivity 5.98
- PMM2 (phosphomannomutase 2): biochemical pActivity 5.14
